# C-4 methylsterol oxidase activity

Organism: Saccharomyces cerevisiae S288C
Source: Gene Ontology annotations
Aspect: molecular function
Evidence codes: IBA biological aspect of ancestor; IDA direct assay; IMP mutant phenotype; NAS non-traceable author statement; RCA reviewed computational analysis

Catalysis of the reaction: 4,4-dimethyl-5alpha-cholest-7-en-3beta-ol + 6 Fe(II)-[cytochrome b5] + 5 H+ + 3 O2 = 4alpha-carboxy-4beta-methyl-5alpha-cholest-7-ene-3beta-ol + 6 Fe(III)-[cytochrome b5] + 4 H2O.

Genes annotated directly (1):
- ERG25 (methylsterol monooxygenase): enables, IDA (part of ergosterol biosynthetic process; has input 4alpha-methylzymosterol; has output 4-carboxyzymosterol(1-)) PMID:12880870; IMP (part of ergosterol biosynthetic process; has input 14-demethyllanosterol; has output 4beta-methylzymosterol-4alpha-carboxylate) PMID:8552601; IDA PMID:8663358; IBA; 15 more

Complexes and other annotated entities (1):
- ERG25-ERG26-ERG27 ergosterol biosynthesis complex: enables, NAS PMID:9811880

Identifier: GO:0000254
Synonyms: 4-methylsterol oxidase activity
Parent terms: is a oxidoreductase activity, acting on paired donors, with incorporation or reduction of molecular oxygen, another compound as one donor, and incorporation of one atom of oxygen
